microRNA set: AGUAGAC
Species: Homo sapiens
Database: miEAA, miRBase Seed family mature

microRNAs (1):
hsa-miR-411-5p
